Organism: Homo sapiens
Source: HGNC gene groups

Members (5):
- NLGN4X (neuroligin 4 X-linked)
- NLGN2 (neuroligin 2)
- NLGN4Y (neuroligin 4 Y-linked)
- NLGN1 (neuroligin 1)
- NLGN3 (neuroligin 3)

Gene group: Neuroligins (NRLGN)
Neuroligin (NLGN), a type I membrane protein, is a cell adhesion protein on the postsynaptic membrane that mediates the formation and maintenance of synapses between neurons. Neuroligins act as ligands for β-Neurexins, which are cell adhesion proteins located presynaptically. Neuroligin and β-neurexin 'shake hands,' resulting in the connection between two neurons and the production of a synapse. Neuroligins also affect the properties of neural networks by specifying synaptic functions, and they mediate signalling by recruiting and stabilizing key synaptic components. Neuroligins interact with other postsynaptic proteins to localize neurotransmitter receptors and channels in the postsynaptic density as the cell matures. Additionally, neuroligins are expressed in human peripheral tissues and have been found to play a role in angiogenesis. In humans, alterations in genes encoding neuroligins are implicated in autism and other cognitive disorders. References: PMID:29100073.
Identifier: HGNC group 1583
